PMC6232835-Table 1.XLSX-Hypo 96 up-Unnamed 1
Homo sapiens, Enrichr library Rummagene signatures

Study: PMC6232835
Set type: gene sets mined from supplementary tables of open-access papers
Resource: https://rummagene.com/

Labelled up (443):
ABCB6, ABHD4, ABLIM1, ACRBP, ACVR2A, ADM, AFAP1, AFMID, AGPAT4, AGTPBP1, AK1, AK4, AK4P3, AKNA, ALKBH5, AMN1, ANAPC16, ANKRD12, ANKRD37, ANKRD46, ANKZF1, ARG2, ARHGAP12, ARID5B, ARL10,
ARMC2, ASCL2, ASPRV1, ATP7A, ATXN1, ATXN3, AVIL, B4GALT1, BCL6, BCLAF1, BICDL2, BNIP3, BNIP3L, BRD7, BRWD1, BSDC1, BTBD18, BTG1, CALCOCO1, CALHM6, CASP8, CATSPERB, CBFA2T2, CBX7, CCNG2,
CCNL2, CEACAM1, CEACAM5, CEACAM6, CEACAM7, CELF6, CFAP251, CFAP44, CHD7, CITED2, CLDND1, CLEC2D, CLIC3, CLK4, CLN5, CLN8, CNKSR1, CNR1, COL27A1, COL4A3, COPB1, CREBBP, CRLS1, CRYBG3, CSRNP1,
CTSC, CX3CR1, CYP11A1, CYP1A1, CYTH3, D2HGDH, DBP, DDX3Y, DDX5, DELE1, DIS3, DLX4, DNAAF11, DNAJB9, DNAJC25, DNAJC25-GNG10, DPYSL4, DRC2, DUSP3, DYNC1H1, DYNLT2, ECPAS, EFEMP2, EGLN1, EGLN3,
EIF4E, EIF5, ELP2, ENO1, ENO2, EPB41L4B, EPHA4, EPS8L2, ERO1B, EZH1, FAM117B, FAM13A, FAM162A, FAM3C, FAM8A1, FBRSL1, FBXL20, FBXO2, FBXO9, FCHO2, FCRL3, FCRL5, FGF11, FOSL2, FOXO4,
FYCO1, FZD3, FZD7, GARRE1, GATAD2B, GBE1, GIMAP1, GK5, GLIPR1, GNRH1, GOLGA4, GOSR2, GP6, GPI, GPR137B, GPR146, GPR153, GPR155, GPR183, H2AC4, H2AC8, H2BC5, HBB, HBD, HBP1,
HDHD5, HELZ, HES7, HEXIM1, HILPDA, HK2, HOMER1, HPCAL1, IDS, IFFO2, IGF1R, IGFBP2, IKZF1, IL7R, INSIG2, JADE2, JMJD6, JMY, JUN, KAZN, KCMF1, KCTD11, KDM3A, KDM4B, KDM4C,
KDM5B, KDM5C, KDM6B, KDM7A, KDSR, KISS1R, KLF7, KLHL24, KMT5B, KRT72, L1CAM, LAX1, LGALS8, LINGO2, LMBR1L, LONP1, LONP2, LOXL1, LPIN2, LRRC39, LTBP3, LY9, LYST, MAF, MAGED2,
MAPK8IP3, MBP, MCTP2, MEGF10, METRNL, MINDY2, MKNK2, MLLT10, MNDA, MRPS6, MTO1, MXD4, MXI1, MYCT1, MYNN, N4BP2L2, NARF, NBR1, NDRG1, NEB, NFAT5, NGDN, NIM1K, NLRP1, NMT2,
NPC1, NPFF, NPHP3, NPRL2, NPTX2, NR1D2, NSMF, NSUN6, NUDT17, OTUD7A, P4HA1, P4HA2, PAK1, PAM, PARP8, PBXIP1, PCF11, PCMTD2, PCP2, PCSK5, PDCD4, PDE4D, PDGFD, PDK1, PDZD4,
PECAM1, PER1, PFKFB3, PFKFB4, PFN2, PGK1, PHF21A, PHLDA1, PIGC, PIK3C3, PIK3CA, PIK3IP1, PIK3R5, PIK3R6, PKD1, PKM, PLAG1, PLEC, PLEKHA8, PLEKHA8P1, PLG, PLIN2, PLOD3, PNISR, PNRC1,
POFUT4, POLI, PPFIA4, PPP1R3B, PPP1R3E, PRKRIP1, PRMT2, PRSS53, PSG1, PSG3, PSG4, PSG6, PSG7, PSG8, PSG9, PSIP1, PTAFR, PTPN4, PTPRB, PTPRE, PTPRF, PTPRO, PTPRR, PYHIN1, QKI,
RAB20, RAB3GAP1, RABGAP1L, RALGAPA1, RALGDS, RAP1A, RARA, RASA3, RBAK, RBBP6, RBM15, RBM3, RBM7, RBPJ, REM2, RER1, RFX3, RGS1, RGS2, RIMKLA, RLF, RMND5B, RNF130, RNF181, RNF24,
RNMT, RORA, RPL13, RPL31, RPL37, RPS24, RSL1D1, RXRA, RYK, S100A6, SAFB2, SAP18, SBK1, SBNO1, SDK2, SEC62, SEMA4D, SERF2, SERPINB2, SIK1, SIRT4, SLC16A3, SLC26A1, SLC26A11, SLC2A14,
SLC2A3, SLC35D2, SLC5A3, SLC6A13, SLC6A6, SLC6A8, SLC8A3, SNAPC3, SNRPN, SNURF, SNX13, SNX30, SPON2, SPP2, SPSB3, STK38, STRA6, STX4, SYCP3, TAF9B, TCAF2, TCAF2C, TCP11L2, TGIF1, TGOLN2,
THBS1, TIMD4, TLE1, TMEM45A, TMEM63A, TNFRSF10A, TNFRSF10B, TNFRSF10C, TNFRSF10D, TNFRSF11A, TNFRSF12A, TNS1, TPM2, TPP1, TRAF3IP3, TRIM52, TSGA10, TSPOAP1, TTC3, TXNIP, TXNL1, UAP1L1, UBN2, UNC5CL, UNKL,
USP47, USP53, VAMP4, VEGFA, VLDLR, VPS37C, WDPCP, WDR19, WDR26, WDR73, WHRN, WIPI2, XPA, YEATS2, YES1, YPEL2, YPEL3, ZBED4, ZBTB1, ZBTB20, ZBTB44, ZEB2, ZFP36L2, ZFYVE28, ZMYM2,
ZMYND10, ZNF148, ZNF276, ZNF292, ZNF395, ZNF486, ZNF506, ZNF638, ZNF653, ZNF654, ZNF655, ZNF679, ZNF722, ZNF735, ZNF821, ZSCAN25, ZSWIM5, ZYG11B
